Organism: Homo sapiens
Source: MSigDB 2026.2.Hs, miRDB microRNA targets

Members (35):
AEBP2, GPX4, B4GALT1, PTPN4, TBC1D10A, TAF5, COX11, ADGRL3, ARID4A, F7, CFAP263, SHOC2, MMD2, ERBB3, MOB4, PGCKA1, ERICH3, BAZ1A, BLOC1S5, RAPGEFL1, SERF2, YY1, RCBTB2, EIF4E2, KBTBD12,
MEF2C, ZNF275, TIGD2, SACK1G, KIF3B, CREB5, TSPAN16, BCO2, POM121, PLCXD2

Set: MIR1909_5P
Genes predicted to be targets of miRBase v22 microRNA hsa-miR-1909-5p in miRDB v6.0 with MirTarget v4 prediction scores > 80 (high confidence targets).
Publication: PMID 31504780
